SIX1 (SIX homeobox 1)
Homo sapiens, GTRD 20.06

Method: at least one ChIP-seq meta-cluster of the factor in the promoter, -1000 to +100 bp from the transcription start site

Bound genes (425):
ABCA4, AC005393.1, AC007834.1, AC010163.1, AC010387.1, AC012404.2, AC013480.1, AC013762.1, AC024909.1, AC074212.1, AC104316.2, AC104435.2, AC127024.2, ACACB, ACVR1, ACVR2A, ACVRL1, ADCY5, ADD2, ADGRA2, ADPRHL1, AF111169.2, AFAP1, AFG2B, AGPAT4,
AKAP6, AL035404.2, AL162386.2, AL162400.1, AL390254.1, AL512791.1, AL645941.1, AL691482.3, AL731566.3, ALDH1A2, ALDH3A1, ALG10B, ALG1L1P, ANK3, ANKRD28, ANKRD6, ANO2, ANO3, AP2A2, AP3B2, ARFGAP1, ARHGAP15, ARHGAP24, ARL14, ARMC1,
ARRB1, ARRDC4, ART5, ATL2, ATN1, ATP11A, B3GALT5, B3GALT5-AS1, B4GALNT3, BACH2, BBS4, BLOC1S5, BLOC1S5-TXNDC5, BMPR1A, BRD2, C11orf52, C15orf61, C1orf54, C1QTNF7, C2CD4A, C4orf51, C5AR1, CABLES1, CADM1, CALM1,
CAMTA1, CARF, CARMIL1, CASC18, CASTOR3P, CCDC8, CCNL2, CDH24, CDKAL1, CENPT, CEP350, CHAF1A, CHD8, CHRNA9, CIBAR1, CILP, CLDN14-AS1, CLN8, CNIH3, CNIH3-AS2, CNKSR3, CNTNAP2, COL13A1, COL1A1, COL24A1,
COL2A1, COL9A2, COPZ1, COQ5, CORO2A, COX7A2L, CPZ, CRIP2, CTXND2, CXXC1, DAB2IP, DCAF12, DDI2, DDX4, DEF6, DIAPH1, DLG5, DNAJC11, DOCK4, DOT1L, DPP10, DZIP1L, EFR3B, EIF4H, ELF3,
ELSPBP1, ENSG00000170919, ENSG00000224361, ENSG00000224968, ENSG00000226912, ENSG00000227014, ENSG00000227790, ENSG00000230612, ENSG00000230641, ENSG00000232352, ENSG00000233644, ENSG00000233730, ENSG00000234076, ENSG00000234678, ENSG00000235237, ENSG00000237453, ENSG00000241397, ENSG00000242136, ENSG00000244619, ENSG00000248222, ENSG00000251209, ENSG00000255054, ENSG00000255471, ENSG00000256725, ENSG00000256948,
ENSG00000258186, ENSG00000258957, ENSG00000259750, ENSG00000260057, ENSG00000263917, ENSG00000266989, ENSG00000267001, ENSG00000267395, ENSG00000271625, ENSG00000272916, ENSG00000274605, ENSG00000278905, ENSG00000278991, ENSG00000279036, ENSG00000279752, ENSG00000279775, ENSG00000280086, ENSG00000280394, EOLA2, EOLA2-DT, EPB41L3, EPB41L5, EPHX1, ESPN, ETFA,
ETV4, ETV6, EXPH5, EZH2, FAM107B, FAM13A, FAM240C, FAM81A, FANCG, FARSB, FBXW7, FGFR2, FIBIN, FKBP1A, FKBP2, FNBP4, FRAS1, FRMD4B, FRMD6, FSD2, GABRB3, GALK2, GALNS, GATM, GBX1,
GLI3, GLI4, GLTP, GNAL, GPAM, GPC1, GPC1-AS1, GPER1, GPR146, GPR151, GRAMD1B, GRIK1-AS3, GTPBP2, GZF1, H2AC16, H2BC16P, HADHA, HDAC1, HDAC11, HES6, HLA-DMA, HOXA-AS3, HPGD, HS1BP3, HSD17B14,
HTR3A, ICMT, ICMT-DT, IFITM1, IFITM2, IFITM3, IGF1R, IGFBP5, IGFL4, IQCH-AS1, ITPR1, KAZALD1, KAZALD1-DT, KIAA0319L, KIF11, KRT18P12, KRT35, LAMP1, LARGE1, LARP1, LEF1, LEF1-AS1, LIFR, LIMS2, LINC00687,
LINC01332, LINC01708, LINC01775, LINC01915, LINC02303, LLGL2, LOC105371335, LOC105373496, LOC124905092, LPIN1, LRRC17, LRRC27, LRRC30, LRRN4, LSM12, MAPK10, MAPK8IP1, MBD2, MC4R, MEGF8, MEOX1, MEOX2, METTL2A, MGC16275, MIAT,
MIR1273C, MIR361, MIR3713, MPC2, MPDZ, MPND, MRPL20-AS1, MRPS9-AS1, MYH9, NADK2, NAV2, NCDN, NDST2, NFE2, NFRKB, NKAIN4, NKILA, NOL4L, NRP1, NUP50, NUP50-DT, NXN, OAT, OXGR1, P4HTM,
PARP1, PCBP3, PCCA, PDE11A, PDIA5, PDYN-AS1, PFN2, PIGR, PLEKHD1, PLXNB1, PMEPA1, POLR3C, POU6F2-AS1, PPP1R21, PPP2R3B, PPP3CB, PPP3CB-AS1, PRELID3A, PRKAG2, PRKAR1A, PRKCE, PRRC2B, PSKH1, PSMB4, PTBP1,
PTPRJ, PXDNL, RAB11FIP4, RAB6A, RAPGEF3, RBM17, RBMS1, RDX, REL, REL-DT, REST, RGS17, RNA5SP384, RND2, RNU5E-9P, RNU6-920P, RPL21P92, RPL38, SART3, SASH1, SCAANT1, SCARB1, SEC14L1, SEMA3B, SEMA3C,
SEMA6D, SEPTIN9, SERINC5, SHROOM3, SINHCAF, SIX1, SIX2, SIX4, SLC11A2, SLC22A4, SLC39A3, SLC44A3, SLC48A1, SMAD6, SMC4, SMG1P3, SPATA20, SRBD1, SREBF1, SSC4D, ST8SIA4, STAP2, STAU1, STRADA, STUM,
SULT1C2, SV2C, SYTL2, TBC1D22A, TCIM, TENM2, TENM3, TFDP2, THAP11, TIPE1, TLDC2, TMC2, TMEM100, TMEM127, TMEM132A, TMEM200C, TMEM274P, TP53, TPM1, TPT1, TRAPPC2L, TSHZ1, TTBK2, TTC24, TTC7B-AS2,
TTYH2, UBE2I-AS1, UCHL1, UHRF1, UNC119, USP12, USP2, UST, VPS37B, WDFY3, WDR12, WRAP53, WT1, XPO6, YBX3, YPEL3, YPEL3-DT, YTHDF2, ZC2HC1A, ZMIZ1, ZNF175, ZNF331, ZNF496, ZNF736, ZNF738
